Phenotype: bone development
Species: Danio rerio
Database: ZFIN single-gene phenotypes, by affected structure or process
Description: The process whose specific outcome is the progression of bone over time, from its formation to the mature structure. Bone is the hard skeletal connective tissue consisting of both mineral and cellular components.
Identifier: GO:0060348
Parent terms: is a animal organ development; part of skeletal system development
Child terms with annotated genes: bone morphogenesis (28); bone maturation (5); bone growth (9)
Aspect: biological process

Genes whose perturbation gives this phenotype (6):
- nfybb (nuclear transcription factor Y, beta b): (disrupted) WT + MO1-nfybb ZDB-PUB-090518-22
- sp7 (Sp7 transcription factor): (delayed) sp7<hu2790/hu2790> ZDB-PUB-160320-10
- nsd2 (nuclear receptor binding SET domain protein 2): (disrupted) WT + MO1-nsd2 ZDB-PUB-101018-30
- shox (shox homeobox): (decreased process quality) shox<sa41471/sa41471> ZDB-PUB-220920-33; (decreased process quality) shox<sa41471/+> ZDB-PUB-220920-33
- shoc2 (SHOC2 leucine rich repeat scaffold protein): (disrupted) shoc2<uky102/uky102> ZDB-PUB-181018-7; (disrupted) shoc2<uky101/uky101> ZDB-PUB-181018-7
- wrn (WRN RecQ like helicase): (decreased process quality) wrn<sa34829/sa34829> ZDB-PUB-220920-33

Further genes annotated to more specific terms (31):
- ptch1 (patched 1)
- xylt1 (xylosyltransferase I)
- sufu (suppressor of fused homolog (Drosophila))
- gba1 (glucosylceramidase beta 1)
- col11a2 (collagen, type XI, alpha 2)
- col1a1a (collagen, type I, alpha 1a)
- wls (Wnt ligand secretion mediator)
- gnptab (N-acetylglucosamine-1-phosphate transferase subunits alpha and beta)
- trpm7 (transient receptor potential cation channel, subfamily M, member 7)
- wnt5b (wingless-type MMTV integration site family, member 5b)
- ptch2 (patched 2)
- fam20b (FAM20B glycosaminoglycan xylosylkinase)
- zic1 (zic family member 1 (odd-paired homolog, Drosophila))
- gja1b (gap junction protein alpha 1b)
- uxs1 (UDP-glucuronate decarboxylase 1)
- ihha (Indian hedgehog signaling molecule a)
- spp1 (secreted phosphoprotein 1)
- satb2 (SATB homeobox 2)
- vdra (vitamin D receptor a)
- b3gat3 (beta-1,3-glucuronyltransferase 3 (glucuronosyltransferase I))
- rnf2 (ring finger protein 2)
- wnt9a (wingless-type MMTV integration site family, member 9A)
- myb (MYB proto-oncogene, transcription factor)
- slc35b2 (solute carrier family 35 member B2)
- gpc4 (glypican 4)
- specc1lb (sperm antigen with calponin homology and coiled-coil domains 1-like b)
- foxe1 (forkhead box E1)
- ext2 (exostosin glycosyltransferase 2)
- sin3b (SIN3 transcription regulator family member B)
- psmb1 (proteasome 20S subunit beta 1)
- fgf20a (fibroblast growth factor 20a)
